Borrelia hermsii DAH: curated Gene Ontology annotations
Source: UniProt-GOA
Evidence codes: ISS sequence or structural similarity

glycerol metabolic process (biological process, GO:0006071)
- glpK (Glycerol kinase): involved in, ISS

glycerol kinase activity (molecular function, GO:0004370)
- glpK: enables, ISS

glycine-tRNA ligase activity (molecular function, GO:0004820)
- glyQS (Glycine--tRNA ligase): enables, ISS

protein dimerization activity (molecular function, GO:0046983)
- glyQS: enables, ISS
